# Hirschsprung's disease

Organism: Homo sapiens
Source: Enrichr library Rare Diseases AutoRIF Gene Lists
Set type: genes associated with a disease
Resource: https://amp.pharm.mssm.edu/geneshot/

Genes (116):
ABO, ACE, AGA, AKT1, APP, ASCL1, BAD, BAX, BCHE, BCL2, BCR, BDNF, BMP2, BMP4, BMPR1A, CA2, CALB2, CASP3, CCK, CD34, CD4, CHAT, CHIA, DNMT3B, ECE1,
EDN3, EDNRB, EFS, EGFR, ERBB2, F2, FABP7, FAP, FOS, GABRG2, GAL, GAN, GDNF, GEMIN2, GFAP, GFRA1, GFRA2, GFRA4, GLI1, GLI3, GPI, GRB2, GRP, HLA-A, HOXA13,
HOXB5, HP, HPN, KCNN3, KIT, L1CAM, MAL, MAP2, MAPK10, MBTPS2, MECP2, MEN1, MITF, MNX1, MOS, MUC2, MYC, NES, NGF, NGFR, NKX2-1, NOS1, NPY, NRG1, NRG3,
NRTN, NRXN1, PAX3, PGP, PHOX2B, PIGA, PIGV, POLE, PRPH, PTCH1, PTEN, PTS, PYY, RASGEF1A, RELN, REN, RET, RHO, RHOA, ROBO1, SEMA3A, SEMA3C, SEMA3D, SHC1, SHH,
SNAI2, SOX10, SOX2, SOX9, SRC, SRI, SRY, TCF4, TG, TLX1, TNF, TYR, UCHL1, VIP, WNT1, ZEB2
